GO term: basic amino acid transmembrane export from vacuole
Species: Rattus norvegicus
Database: Gene Ontology annotations
Description: The directed movement of basic amino acids out of the vacuole, across the vacuolar membrane.
Identifier: GO:0034488
Parent terms: is a amino acid transmembrane export from vacuole; is a vacuolar amino acid transmembrane transport; is a basic amino acid transmembrane transport
Aspect: biological process
Evidence codes: IBA biological aspect of ancestor

Genes annotated directly (2):
- Tmem44 (transmembrane protein 44): involved in, IBA
- Slc66a1 (solute carrier family 66 member 1): involved in, IBA
